Set: Myosin head
Species: Homo sapiens
Database: Enrichr library Pfam InterPro Domains
Set type: genes whose proteins contain a domain or belong to a family
Resource: ftp://ftp.ebi.ac.uk/pub/databases/interpro/

Genes (33):
MYO1D, MYO1A, MYO3A, MYO7B, MYH13, MYH2, MYO1G, MYO18A, MYO19, MYH1, MYH7, MYO3B, MYO1H, MYO7A, MYH15, MYO1F, MYO1E, MYO18B, MYO10, MYH10, MYH14, MYO1C, MYO5A, MYH11, MYH8,
MYO16, MYH3, MYO1B, MYO6, MYH4, MYO15A, MYH9, IPR001609
